NOBOX (NOBOX oogenesis homeobox)
Homo sapiens, ChEA3 tissue library, lung

Content: genes co-expressed with the factor in samples of this tissue

Co-expressed genes (300):
RP13-619I2.2, OR5J2, CETN1, RP11-698E18.1, OR8H3, SFPQP1, RP1-136J15.5, TUBB8P5, RP3-508D13.1, CTC-436K13.4, DEFB121, OR4A44P, MTATP6P14, RP11-707M1.7, OR5AN1, RP11-511B23.4, SLC17A2, RAF1P1, RP11-684B20.1, CCNG2P1, CASP1P1, AC083760.1, SSX9P, ZNF736P8Y, RP5-1033K19.2,
RP11-421N10.1, MTCO1P43, RPL37P21, RP11-485B17.10, RP11-218E15.1, RP11-285A15.1, RP11-58H15.3, DPRXP7, CIAO2AP1, RP11-332E19.1, BRK1P2, RPS28P1, USP9YP35, KRTAP19-11P, TOMM22P5, CRYGGP, RP11-346K17.3, NDUFB2P1, TCEA1P1, RP13-577H12.3, RP4-800G7.3, RP11-528A4.3, RPL30P9, RP11-321E2.7, OR10Q2P,
POLR3KP1, OR5AC2, RP11-136I13.2, KRTAP19-8, OR8S21P, TAAR4P, PRR32, MYF6, MTND2P7, TGIF2LY, AC132479.4, H1-8, RP1-92C4.1, FAM90A16, KRTAP10-11, OR5D3, RBMY1A3P, TBC1D3P4, DPPA5P2, RP3-425C14.7, RP11-467J12.3, CTC-451A6.5, CDRT15P10, OR2H4P, RP11-281O15.2,
RP5-1108M17.5, RANP7, CCNJP1, OR4C4P, RP11-294C11.10, OR5D18, RGPD3, RP11-15D14.1, CTD-2183H9.7, MTND4P3, UBE2WP1, PCMTD1P1, RFPL4AP7, CDY3P, RP11-119H12.1, NIPA2P5, CEACAMP4, RP1-180M12.1, HNRNPA3P13, AC009237.5, AC062016.1, PGAM1P1, RP11-144M17.1, OR10A5, OR6Y1,
FAM90A23, USP9YP14, RP11-618M23.1, RP11-46D6.4, VSX2, UTS2, RP11-323C15.1, AC011515.2, RP11-74D3.2, AC006026.1, RP11-504E21.1, AC008264.4, PRAMEF11, RP11-747I9.1, RP11-561N12.8, GOT1L1, RP13-313G19.2, MED15P5, RPL30P3, KRTAP4-3, OR7E145P, RP11-113D19.9, RPS7P6, IFNA21, PRELID3BP6,
RP11-126D17.1, OR1F12P, RP3-378P9.2, RBMY2TP, RPUSD4, CDC42P5, CTC-523E23.10, KRTAP10-10, TRIM53CP, OR4A21P, RP11-578F21.2, OR7C1, OR51F1, RP11-119H12.4, RP11-231I13.2, COPS8P3, OR8B12, CTD-2516K3.3, LYPLA2P3, IMMP1LP1, RP11-347H15.1, RP4-700A9.1, HMGB1P30, OR4F17, ENO1P3,
RPS17P15, RP11-41L14.1, AC093166.2, TBC1D28, RP11-386B1.1, RP11-592H6.3, RP1-95L4.2, USP9YP13, RP11-209D20.2, PGCKA1, IGLON5, CTC-320C6.1, NACAP5, SERPINA13P, RP11-986E7.2, UBE2D3P1, CTC-394G3.2, OR7E106P, AC016908.1, OR13C6P, OR7E33P, OR8F1P, BEND3P2, RP11-14K2.1, ZNF705CP,
RP11-497J7.4, ADIPOR1P1, TMEM167AP1, SCGB2A2, CTD-2015B23.2, VDAC2P1, RPL7P28, PRAMEF2, WHRN, MGAT2P1, OR51I1, NKAIN3, FGFR3P5, USP17L13, RP11-349G13.3, AC069213.4, ACTG1P13, MRGPRX3, SIGLEC20P, RPL3P11, RP11-46I1.2, KATNBL1P1, RP11-203F10.1, RPS20P10, HMGB4,
RP11-502M1.1, CDC50CP, AC019129.1, THAP12P2, RGPD4, HSPD1P15, RP1-197J16.2, PHB1P18, CTD-3018O17.6, AC002366.3, MC4R, RP11-1072N2.2, RP11-301G19.2, RP1-303A1.1, PPY2P, TP53AIP1, RPL5P2, PIEZO1P2, OR1E1, ABC12-47964100C23.1, AC133141.1, HSFY3P, CYP4F27P, TBPL2, RP11-572P18.2,
RPS20P21, AC012314.19, CTD-2336O2.2, RP11-38O14.5, RP11-157L10.1, RBMXP4, MMD2, RP11-114H24.2, ART2BP, RP11-458F8.1, RPL23AP38, OR2A13P, VCF1, FAM90A15, RP11-432F4.2, RP4-591B8.2, USP9YP2, AC005786.3, BRD7P6, SLC2A13P1, MARK2P6, RP11-25J3.2, OTOP2, RPS5P3, SMIM21,
MTCO3P38, GPX5, RP11-383G6.4, SLC32A1, OR2V1, GHC-1077H7.2, SNX19P1, CTC-512J14.7, HDAC1P1, MTND2P13, RP11-758H6.1, TNFSF4, MRGPRX2, BTF3P10, RP11-216M21.9, VN1R38P, OFD1P8Y, RP11-126O22.10, RPL7AP31, CLUHP11, RP1-253B10.2, HDGFL1, RP11-424I3.1, FFAR1, AKAP4,
YTHDF1P1, AL645728.1, CYP4F10P, RGPD8, CH17-164J11.1, ASTE1, RP11-748H22.2, SOCS2P2, GNG4, OR7E102P, KRTAP19-1, RP11-129B9.2, RPL23AP62, KRTAP10-3, RP11-164N20.2, ELOBP3, CTB-179I1.1, ZNF587P1, PRPS1P1, CTD-3051L14.14, AC023271.1, RP11-228G3.1, TRGJP1, OR1E3, KCP
